Cell type: Early hemangioblast, Embryonic Kidney
Species: Homo sapiens
Database: CellMarker 2.0
Papers: Generation of Human PSC-Derived Kidney Organoids with Patterned Nephron Segments and a De Novo Vascular Network. Cell stem cell 2019 (PMID 31303547)
Tissue: Embryonic Kidney
Condition: normal

Marker genes (3):
- ETV2 (ETS variant transcription factor 2): experiment (PMID 31303547)
- FOXC2 (forkhead box C2): experiment (PMID 31303547)
- SIX1 (SIX homeobox 1): experiment (PMID 31303547)
